Abnormal Caudal Vertebrae Morphology (MP:0002759)
Mus musculus, Enrichr library KOMP2 Mouse Phenotypes 2022

Set type: genes associated with a phenotype
Resource: https://www.mousephenotype.org/

Genes (22):
- Pde5a (phosphodiesterase 5A, cGMP-specific)
- Clock (clock circadian regulator)
- Eng (endoglin)
- Arl16 (ADP-ribosylation factor-like 16)
- Atp1a1 (ATPase, Na+/K+ transporting, alpha 1 polypeptide)
- Cx3cr1 (C-X3-C motif chemokine receptor 1)
- Lox (lysyl oxidase)
- Vstm2a (V-set and transmembrane domain containing 2A)
- Aff4 (AF4/FMR2 family, member 4)
- Helq (helicase, POLQ-like)
- Pglyrp4 (peptidoglycan recognition protein 4)
- Nog (noggin)
- Trim61 (tripartite motif-containing 61)
- Cfd (complement factor D)
- Cacna1c (calcium channel, voltage-dependent, L type, alpha 1C subunit)
- Dazap1 (DAZ associated protein 1)
- Parp4 (poly (ADP-ribose) polymerase family, member 4)
- Chrna2 (cholinergic receptor nicotinic alpha 2 subunit)
- Cysltr2 (cysteinyl leukotriene receptor 2)
- Mllt10 (myeloid/lymphoid or mixed-lineage leukemia; translocated to, 10)
- Prss48 (serine protease 48)
- Xaf1 (XIAP associated factor 1)
